Dlg1
Mus musculus, miEAA, NPInter mature

microRNAs (13):
- mmu-miR-146b-3p
- mmu-miR-221-3p
- mmu-miR-877-3p
- mmu-miR-742-3p
- mmu-miR-1958
- mmu-miR-707
- mmu-miR-23b-3p
- mmu-miR-542-3p
- mmu-miR-23a-3p
- mmu-miR-504-5p
- mmu-miR-1933-3p
- mmu-miR-146a-5p
- mmu-miR-298-5p
